cone-rod dystrophy 16
Homo sapiens, Rat Genome Database disease ontology annotations

A cone-rod dystrophy that has material basis in homozygous or compound heterozygous mutation in the C8ORF37 gene on chromosome 8q22.

Identifier: DOID:0111022
Synonyms: CORD16
Parent terms: is a cone-rod dystrophy; is a retinitis pigmentosa
Evidence codes: IAGP association of genotype and phenotype; ISS sequence or structural similarity

Genes annotated directly (2):
- CFAP418 (cilia and flagella associated protein 418): IAGP from ClinVar; IAGP from OMIM; IAGP from ClinVar PMID:16199547; 4 more
- DRAM2 (DNA damage regulated autophagy modulator 2): IAGP from ClinVar PMID:25741868
